# TCF7L1 (transcription factor 7 like 1)

Organism: Homo sapiens
Source: ChIP-Atlas target genes
Method: ChIP-seq peaks within 1 kb of the transcription start site, averaged over public experiments; at most 1,000 genes are listed

Genes ranked by mean peak score (336):
SNX16, COMMD7, CER1, NTMT2, DAOA, DKK1, CDX1, GBA1, HAS3, SP5, TACC2, STX6, SLC7A5, ALDH3A2, SH2B3, SLC38A8, GIMAP5, ZSWIM6, ELAPOR2, REST, KMT5B, LARGE2, AMOTL2, PLA2G7, DKK4,
CCR2, ZNF343, PAXBP1, PRSS56, SLFN12, AK4, ZNF793, NKD1, PSMD9, HPD, GSTO1, SP7, ANKRD13A, WNT5B, TP53TG5, BCL9, MDGA1, MESP1, NCAM1, KCNIP4, SCNN1A, SGMS2, ETV4, PSD3, MC1R,
WBP1L, TBX22, MTRNR2L2, CDC14B, SEMA3C, SLC25A28, FGFRL1, NFE2, RUMY4, CCDC92, UGT1A4, GREB1, PACC1, ADAR, PRICKLE1, AXIN2, ZNF462, LHX4, CYP4F11, EGFLAM, OBI1, AIF1L, DGKD, CRYM, LDB2,
CAPN1, TCHP, AP4E1, BRWD3, RNF43, OLFM1, DCLK1, TUBA1C, MTF2, RAB3IP, GRK7, RAPGEF2, BRWD1, RAB5C, MACROH2A1, SCRT2, VRTN, PSKH2, HOXA2, SH3RF2, ETV1, VENTX, USP17L5, USP17L30, USP17L29,
USP17L28, USP17L27, USP17L26, USP17L25, USP17L24, TEX14, RAD51C, FOXP1, CHMP6, EDN1, SLC4A2, CDK5, FAIM, RASGRP3, RUNX1T1, DYNC1I1, CLPTM1, MTRNR2L8, SECISBP2L, ANK2, FBP1, SYNGR4, MTCL1, KIFC3, FBXO40,
DBF4B, ARHGEF15, SLC40A1, ZMYM3, SEPTIN9, MESP2, IGDCC3, ZNF649, TMED2, CUEDC2, RRBP1, WDTC1, SLC22A14, RGPD2, RGPD1, BMP5, TLL2, AKT2, VOPP1, TRIP10, HMGA2, SYNPO2, AKIRIN1, HOXB1, RFFL,
SLC17A6, NRG1, CHD4, TLE3, ACVR1C, TMEM74B, PCDHGC4, FSHR, ZNF202, PDE4D, MRPS15, LIN28B, LY6G6D, SPAG9, TMEM177, CCDC88A, ZNF655, ZNF589, CNPY1, MLLT6, SS18L2, SEC22C, WDR74, FBLN1, ZSCAN10,
PFDN4, ADAMTS6, GLT1D1, MPP2, FLOT1, IER5L, SHOX2, FMN1, MSH2, CRIPTO, EPB41L5, APOL3, NODAL, CPPED1, IST1, SLITRK3, SLC2A14, H2BC21, H2AC21, H2AC20, LEKR1, SPATC1L, WWTR1, DEFA5, ATF6,
H2AC16, PAICS, TNS2, KMT2A, C12orf57, PTPDC1, PRRT4, HYI, MTRNR2L6, SRD5A3, PACSIN1, MTRNR2L10, H4C16, CCKBR, RHOH, ANXA2, CHML, EFEMP1, CLGN, QPRT, ERAP2, TMEM51, HSPA4, H2BC4, H2AC6,
LRP6, EYA1, CNGA4, MYEF2, CTXN2, ANP32A, LPIN1, HESX1, YOD1, SLCO4C1, SLC25A51, LIN28A, LHX8, ATOH8, POU2F1, GOLGA8O, PCNA, SOX10, FZD2, NEUROG1, CKM, PCDHB1, FAM153B, MAGEB16, CRABP2,
PRIM2, LRRTM3, DCLRE1C, FAM151A, TNFRSF19, NPAS3, FBXO8, CEP44, PBDC1, GSPT1, SCAPER, ELMOD1, NIPAL2, MEX3B, NUDT4B, SOWAHB, RUMY1, YARS1, S100PBP, CTIF, DHX32, CCDC172, TBX6, MED1, IL17RD,
CCND1, ARHGAP31, QRFPR, HNRNPD, ADAMTS16, PHC2, NEUROG3, TMEM63C, SNRPC, MIXL1, RABEP1, HNRNPH1, DLG2, ATL2, CDH12, F2RL1, TUSC3, TEKTL1, UTS2, PLPP2, MORN4, HEXIM2, DEDD, GRIA3, P3H4,
FKBP10, FNIP1, SNTN, BAMBI, EMX2, AUH, H3C15, H3C14, H2AC19, H2AC18, ZBTB4, ZBTB38, POLR2A, PPP2R1B, OTX1, PTMS, CCDC38, AMDHD1, IQANK1, HEXIM1, SACK1H, ZNF142, BCS1L, CCNG2, PGLS,
H4C9, GSTT2B, GSTT2, DDT, ATF1, FRAS1, SASS6, SLC6A6, H4C3, H2BC5, DBX1
